# SREBP signaling pathway

Organism: Nakaseomyces glabratus CBS 138
Source: Gene Ontology annotations
Aspect: biological process
Evidence codes: IEA electronic annotation

The series of molecular signals from the endoplasmic reticulum to the nucleus generated as a consequence of decreased levels of one or more sterols (and in some yeast, changes in oxygen levels) and which proceeds through activation of a sterol response element binding transcription factor (SREBP) to result in up-regulation of target gene transcription.

Genes annotated directly: acts upstream of or within, IEA (8):
- CAGL0E04752g
- CAGL0J04092g
- CAGL0K01199g
- CAGL0L01947g
- CAGL0L07128g
- CDC48 (AAA family ATPase CDC48)
- SNF1 (AMP-activated serine/threonine-protein kinase catalytic subunit SNF1)
- UFD1 (polyubiquitin-binding protein UFD1)

Identifier: GO:0032933
Synonyms: endoplasmic reticulum to nucleus sterol response pathway; endoplasmic reticulum-nuclear sterol response pathway; ER to nucleus sterol response pathway; ER-nuclear sterol response pathway; positive regulation of sterol regulatory element binding protein target gene transcription; positive regulation of sterol regulatory element binding protein target gene transcription involved in sterol depletion response
Parent terms: is a ER-nucleus signaling pathway; is a cellular response to sterol depletion
